Organism: Xenopus tropicalis
Source: Alliance of Genome Resources disease annotations
Evidence codes: IEA electronic annotation

Associated genes (2):
- sec23a (Sec23 homolog A, COPII coat complex component): implicated via orthology, IEA based on SEC23 (Sce), SEC23A (Hsa), sec23a (Dre)
- sec23b (Sec23 homolog B, COPII coat complex component): implicated via orthology, IEA based on SEC23 (Sce)

Disease: craniolenticulosutural dysplasia
A syndrome in neonates that is characterized by facial dysmorphism, late-closing fontanels, cataract, and skeletal defects. It has material basis in the mutation of the SEC23A gene on the 14th chromosome, with the underproduction in the collagen secreting pathway and distension of endoplasmic reticulum leading to bone defects.
Identifier: DOID:0070307
Synonyms: Boyadjiev-Jabs syndrome; CLSD; cranio-lenticulo-sutural dysplasia, CLSD
Parent terms: is a autosomal recessive disease; is a bone development disease; is a syndrome; is a Craniofacial Abnormalities
